Organism: Homo sapiens
Source: ChEA3 tissue library, breast
Content: genes co-expressed with the factor in samples of this tissue

Co-expressed genes (300):
NFKBID, DYRK1B, CRIP1P2, EI24P1, SLC7A5P1, BNIP3P29, LL22NC03-24A12.9, CENPVL1, RP11-141O19.1, RP11-746P2.3, COPS8P2, AP000403.3, OR7E35P, PRR23A, CRIP1P4, PABPC1P10, GOLGA6L11P, AC004076.7, RP11-453D21.1, PRELID3BP11, RP11-219H23.1, GARIN4, RSL24D1P9, AGPAT4, RSL24D1P8,
RP11-520H14.1, RPSAP75, CTD-2560C21.1, RP11-444K7.8, RP11-25C15.1, RP11-214O14.1, RANP9, RP1-3E10.2, RPL7P45, GOLGA8B, RPL7AP56, UBE2V2P2, RPL7P28, CLEC9A, SRR, SMYD5, TGM4, RSL24D1P11, MYCBP2, UBASH3A, SERPINB11, RFXAP, RP11-158N24.1, CTD-2555K7.1, GOLGA6L16P,
ZCWPW2, BUD31P1, RP11-438P9.2, CARM1LP, AC017078.1, ADAM24P, OR4H12P, AC092106.2, HMGN1P4, RP11-113A11.1, RBMX2P3, BRPF1, RPSAP35, RP11-831H9.11, MTND1P9, FAM133B, SIT1, RP11-95M15.2, RPL26P37, SLC11A2, RP11-510M2.7, RSL24D1P3, RP11-570G20.1, AC138517.6, CTB-47B11.1,
EPHB1, MFRP, RP11-531F16.3, RP11-495P10.9, SMG1P5, LDHAP2, PBX2P1, RP11-90E9.1, SNRPGP4, CCDC198, INTS6P1, TSR1, AC021016.7, RPL23AP94, RP11-170L3.4, RP11-74C1.2, EIF4BP4, RPL12P27, KB-1980E6.2, TNXA, AL022578.1, ZNF299P, LRRC37A11P, CTD-2090I13.3, TUBB8P3,
RP11-698E18.1, RPSAP55, THOC2, RP11-94D20.1, XRCC6P3, RP11-525E9.1, SEC24B, SPAG4, AC104978.1, IGIP, SNTN, RIPK1, API5P1, CYP7A1, FLG2, LYLDT1, OR51P1P, REXO1, AMBRA1, ANKH, ZNF136, RPL21P65, HERPUD2, RP13-585F24.1, UQCRC2P1,
HSPA8P6, PRKG2, ARRDC2, RP11-378J18.6, COL6A4P2, APELA, PABPC1P2, TPT1P13, RP11-5N19.3, GGA2, CRH, RP11-318G8.2, RP1-164F3.8, RFK, RP11-112N23.1, DHFR2, ZNF71, HSP90B2P, SLFN11, EEF1A1P26, SART1, NECAB3, PIGBOS1, DNM2, FABP2,
CLEC1A, ITPRIPL1, TMEM39A, AC073264.10, RSL24D1P1, RP11-45H22.1, P2RY8, RP1-102E24.1, DIABLO, HNRNPA1P1, PCNX1, CTD-3105H18.18, RP11-288H12.3, RP11-889L3.1, MATN4, FFAR4, HPS4, EEF1B2P5, PABPC1P9, TBXA2R, CPO, RP11-443I9.1, RPL15P2, CTD-3214H19.4, SEPTIN14,
PABPC1P4, COL25A1, PEX11G, ZC3H12D, EEF1GP2, MTND5P21, ZNF808, ADAMTS17, BZW1P2, PABPC1P3, TIGIT, AC005363.9, EIF3LP1, PABPC3, RP11-524O24.2, RPL21P40, RPSAP51, RPS18P13, UBE2L4, DNAJB9, RP11-796G6.1, TUBB2BP1, RP11-291L19.1, ADGRD1, DMRT1,
RPL36AP45, RP1-309K20.6, RPL31P49, NALF1, POLN, N4BP2L1, RP1-232L22__B.1, PRORY, GABARAPL1, NUFIP1P1, PGDP1, RPL19P20, TRAV19, TACR1, AC019129.1, TCP1P1, RP11-216N21.2, RPL12P32, PADI6, PRAMEF19, RPL12P37, METTL21EP, XRCC6P1, RP11-640B6.1, MLST8,
RP11-674I16.2, CIART, ADPGK, RPS8P10, CRYZL1, SPMIP7, RAB4B, TRIML1, PAX4, DNAAF6, XRCC6P2, RP11-159H3.1, VAMP1, CNOT6, CBX3P2, AP002381.2, RP11-333E13.2, KB-1562D12.3, TMIGD2, IKBKGP1, AC243945.1, RPL21P6, RALGAPA1P1, LIAS, PHF1,
KRT72, RPS15AP40, IQCB2P, ZFPM2, STAT5A, RP11-166B14.1, C6orf163, PLK3, POGLUT2P1, PLEKHM1P1, MXRA7, AGMAT, RP11-254G11.1, RPSAP1, CD5, LDHAP5, MLLT10, SLC39A13, ATG4B, RP11-551L14.8, PABPC1P1, SLC25A26, RPL15P20, TPPP, CD48,
SH3KBP1, RP11-147I3.1, CTD-2012J19.1, EEF1B2P7, RP11-477G18.1, HSPE1P27, ADAD2, EXOC3L2, YEATS2, RP11-175P13.3, DNAJA1P3, CTD-2547L16.3, AC017083.2, CRLF2, FTLP10, PSMD8P1, TPT1P11, AC004158.1, CCL4L2, CBLB, MAPRE1P1, USP9YP21, SLC27A1, C16orf95, RPL12P1

Transcription factor: NFATC1 (nuclear factor of activated T cells 1)
